(+/-)-OCTOCLOTHEPIN MALEATE
Homo sapiens, DGIdb

Targets (4):
- ATXN2 (ataxin 2): DTC
- KCNH2 (potassium voltage-gated channel subfamily H member 2): DTC
- KDM4A (lysine demethylase 4A): DTC
- RAD52 (RAD52 DNA repair protein): DTC
